# mir-9788

Organism: Sus scrofa
Source: miEAA, miRBase Family precursor

microRNAs (2):
ssc-mir-9788-2 ssc-mir-9788-1
